Organism: Homo sapiens
Source: miEAA, miRPathDB GO Biological process mature

microRNAs (1):
- hsa-miR-124-3p

microRNA set: positive regulation of interleukin-12 secretion
